Organism: Escherichia coli K-12
Source: Gene Ontology annotations
Aspect: biological process
Evidence codes: EXP inferred from experiment; IBA biological aspect of ancestor; IDA direct assay; IMP mutant phenotype

Genes annotated directly (4):
- alaE: involved in, EXP PMID:21531828; IDA PMID:26073055
- cycA (D-serine/alanine/glycine:H(+)symporter): acts upstream of or within, IMP PMID:4574696
- livG (branched chain amino acid/phenylalanine ABC transporter ATP binding subunit LivG): involved in, IBA
- livH (branched chain amino acid/phenylalanine ABC transporter membrane subunit LivH): involved in, IBA

GO term: L-alanine transport
The directed movement of L-alanine, the L-enantiomer of 2-aminopropanoic acid, into, out of or within a cell, or between cells, by means of some agent such as a transporter or pore.
Identifier: GO:0015808
Parent terms: is a L-amino acid transport; is a alanine transport
